Relations of Homo sapiens FUT6 in curated interaction databases, through Pathway Commons

FUT6 interacts with DCAF7 (BioGRID) [PMID 27307198]; DNM1 (BioGRID) [PMID 15287745]; LAMP2 (IntAct) [PMID 32814053]; SF3B1 (IntAct) [PMID 23809146]; SH3GLB1 (IntAct) [PMID 32814053].